Organism: Danio rerio
Source: Gene Ontology annotations
Aspect: biological process
Further genes annotated only to more specific terms: 309
Evidence codes: IBA biological aspect of ancestor; IDA direct assay; IEA electronic annotation; IGI genetic interaction; IMP mutant phenotype; ISS sequence or structural similarity

Genes annotated directly (11):
- amotl2a (angiomotin like 2a): acts upstream of or within, IMP PMID:17293535
- aplnrb (apelin receptor b): involved in, IMP PMID:17336906
- bcar1 (BCAR1 scaffold protein, Cas family member): involved in, IBA; IEA
- carmil3 (capping protein regulator and myosin 1 linker 3): acts upstream of or within, IMP PMID:34599906
- celf1 (cugbp, Elav-like family member 1): involved in, IMP PMID:24005864
- fermt2 (FERM domain containing kindlin 2): acts upstream of or within, IGI with ZFIN:ZDB-MRPHLNO-080708-1, ZFIN:ZDB-MRPHLNO-101102-1 PMID:24599960; IGI with ZFIN:ZDB-MRPHLNO-080708-2, ZFIN:ZDB-MRPHLNO-101102-1 PMID:24599960
- scrib: involved in, ISS; IBA
- sdc4 (syndecan 4): acts upstream of or within, IDA PMID:18753130
- sema3aa (sema domain, immunoglobulin domain (Ig), short basic domain, secreted, (semaphorin) 3Aa): acts upstream of or within, IMP PMID:12783793
- svep1 (sushi, von Willebrand factor type A, EGF and pentraxin domain containing 1): acts upstream of or within, IMP PMID:28179432
- wnt11f2 (wnt 11, family member 2): acts upstream of or within, IMP PMID:9142986

Genes annotated directly: involved in, IBA (72):
apc, apc2, cd151, cd248a, cd248b, cd2ap, cdh1, cdh12a, cdh12b, cdh15, cdh2, cdh24a, cdh24b, cdh26.1, cdh28, cdh5, cdh7a, cdh8, cdhr5-rs, cdhr5a, cdhr5b, coro1cb, csf1ra, csf1rb, ctnna1,
ctnna2, efs, eng, flt4, fmnl1b, fmnl3, fscn1b, gpc3, gpc5c, itgb1a, itgb5, itgb6, jam3b, kdr, kdrl, kita, kitb, lama3, lamb1b, lamb2, lamb2l, lamb4, mertka, mnmip1, mst1ra,
nck1a, nck1b, nckap1, ndel1a, ndel1b, pak1, pdgfra, pdpn, pik3ca, pik3cb, pik3cg, prickle1b, rhoab, rhoac, rhocb, si:ch211-158d24.2, si:ch211-167j9.5, si:ch211-241e1.3, si:ch73-40a2.1, si:dkey-23k10.3, si:rp71-17i16.5, tyro3

Genes annotated directly: involved in, IEA (4):
asap3, dchs1a, dchs1b, lama5

Genes annotated directly: involved in, ISS (8):
- aplnra (apelin receptor a)
- ek1 (eph-like kinase 1)
- ephb3a (eph receptor B3a)
- nr6a1a (nuclear receptor subfamily 6, group A, member 1a)
- nr6a1b (nuclear receptor subfamily 6, group A, member 1b)
- rhbdf1a (rhomboid 5 homolog 1a (Drosophila))
- usp33 (ubiquitin specific peptidase 33)
- usp45 (ubiquitin specific peptidase 45)

GO term: cell migration
The controlled self-propelled movement of a cell from one site to a destination guided by molecular cues.
Identifier: GO:0016477
Parent terms: is a cell motility
Child terms with annotated genes: ameboidal-type cell migration (132); neuron migration (43); chondrocyte intercalation involved in growth plate cartilage morphogenesis (3); substrate-dependent cell migration (1); glial cell migration (5); primordial germ cell migration (14); muscle cell migration (3); cell migration in hindbrain (7); hypothalamus cell migration (2); forebrain cell migration (2); cell migration involved in vasculogenesis (1); angioblast cell migration (14); hematopoietic stem cell migration (3); endothelial cell migration (19); wound healing, spreading of cells (6); neuromast primordium migration (18); leukocyte migration (35); cell chemotaxis (79); cell migration involved in heart development (12); cell migration involved in somitogenic axis elongation (1); lymphoid lineage cell migration (6); skeletal muscle satellite cell migration (4); pericyte cell migration (1)
